lipid kinase activity (GO:0001727)
Mus musculus, miEAA, GO Annotations indirect mature

microRNAs (4):
mmu-miR-376c-3p, mmu-miR-3089-5p, mmu-miR-301b-3p, mmu-miR-1195
